Hyoscyamus muticus: curated Gene Ontology annotations
Source: UniProt-GOA
Evidence codes: EXP inferred from experiment

glutathione transferase activity (molecular function, GO:0004364)
- P46423 (Glutathione S-transferase): enables, EXP PMID:8108497
